Organism: Homo sapiens
Source: DSigDB
Evidence: approved drug, PubChem bioassay activity

Targets (4):
- ABCB6 (ATP binding cassette subfamily B member 6 (LAN blood group))
- DRD1 (dopamine receptor D1)
- HRH1 (histamine receptor H1)
- PADI4 (peptidyl arginine deiminase 4)

Compound: Tripelennamine hydrochloride
